Gene set: PMC7958140-13073 2021 859 MOESM16 ESM.xlsx-Two fold-Phospho Down 2 Fold At 24Hpi
Species: Homo sapiens
Database: Enrichr library Rummagene signatures
Study: PMC7958140
Set type: gene sets mined from supplementary tables of open-access papers
Resource: https://rummagene.com/

Labelled down (17):
EIF5B GEMIN5 HP1BP3 HSP90AA1 HSP90AA4P HSP90AB1 HSP90AB3P HSPA5 MAP1B MGLL NUCLEOLIN PALLD SLC2A13 ST13 ST13P4 ST13P5 TRAPPC12
